growth auxotrophic for leucine
Schizosaccharomyces pombe, PomBase single-locus phenotype annotations

Auxotrophy in which a cell is unable to synthesize leucine, and therefore requires leucine in the medium for vegetative cell growth.

Identifier: FYPO:0000635
Synonyms: growth auxotrophic for leucine during vegetative growth; leucine auxotrophy
Parent terms: is a auxotrophy

Genes whose perturbation gives this phenotype (4):
- leu3 (2-isopropylmalate synthase Leu3): leu3- (unknown, Not assayed or wild type, cell growth assay) PMID:17248775
- ilv3 (dihydroxy-acid dehydratase): ilv3delta (deletion, cell growth assay) PMID:35325114
- leu1 (3-isopropylmalate dehydrogenase): leu1- (unknown, Not assayed or wild type, cell growth assay) PMID:17248775; leu1-32 (amino_acid_mutation, Not assayed or wild type, cell growth assay) PMID:15546162
- leu2 (3-isopropylmalate dehydratase Leu2): leu2- (unknown, Not assayed or wild type, cell growth assay) PMID:17248775
